Gene list: Kidney_CT1_Medullary Thick Ascending Limb Cell
Species: Homo sapiens
Database: Harmonizome dataset HuBMAP ASCT+B Annotations
Link: http://purl.obolibrary.org/obo/CL_1001108
Set type: cell type
Association: gene-cell type associations from curated genetic association studies
Measurement: association by various assays and literature curation

Genes (7):
ATP1A1 CASR CDH1 PROX1 RAP1GAP SLC12A1 UMOD
